Gene set: lipopolysaccharides
Species: Homo sapiens
Database: Harmonizome dataset Phosphosite Textmining Biological Term Annotations
Set type: biological term
Association: protein-biological term associations by occurrence of biological term in abstracts of publications describing phosphosite on protein
Measurement: association by text-mining

Genes (109):
- LRRFIP2 (LRR binding FLII interacting protein 2)
- PTK2 (protein tyrosine kinase 2)
- ZFP36 (ZFP36 zinc finger CCCH-type)
- EIF2B5 (eukaryotic translation initiation factor 2B subunit epsilon)
- MERTK (MER proto-oncogene, tyrosine kinase)
- MAP3K7 (mitogen-activated protein kinase kinase kinase 7)
- CFLAR (CASP8 and FADD like apoptosis regulator)
- LY96 (lymphocyte antigen 96)
- SIRPA (signal regulatory protein alpha)
- PDE4D (phosphodiesterase 4D)
- CHUK (component of inhibitor of nuclear factor kappa B kinase complex)
- FOS (Fos proto-oncogene, AP-1 transcription factor subunit)
- ADAM17 (ADAM metallopeptidase domain 17)
- NFKB1 (nuclear factor kappa B subunit 1)
- PRKCZ (protein kinase C zeta)
- PELI1 (pellino E3 ubiquitin protein ligase 1)
- CD6 (CD6 molecule)
- NOS2 (nitric oxide synthase 2)
- SRC (SRC proto-oncogene, non-receptor tyrosine kinase)
- STAP2 (signal transducing adaptor family member 2)
- TP53 (tumor protein p53)
- ANXA1 (annexin A1)
- PXN (paxillin)
- EIF2S1 (eukaryotic translation initiation factor 2 subunit alpha)
- SMAD2 (SMAD family member 2)
- NR1H2 (nuclear receptor subfamily 1 group H member 2)
- LCP1 (lymphocyte cytosolic protein 1)
- NFKBIB (NFKB inhibitor beta)
- MAPK9 (mitogen-activated protein kinase 9)
- BAD (BCL2 associated agonist of cell death)
- NFKBIA (NFKB inhibitor alpha)
- THEMIS2 (thymocyte selection associated family member 2)
- LPCAT1 (lysophosphatidylcholine acyltransferase 1)
- NCF1 (neutrophil cytosolic factor 1)
- STAT5B (signal transducer and activator of transcription 5B)
- JUN (Jun proto-oncogene, AP-1 transcription factor subunit)
- PFKFB3 (6-phosphofructo-2-kinase/fructose-2,6-biphosphatase 3)
- TGFBR3 (transforming growth factor beta receptor 3)
- TAB3 (TGF-beta activated kinase 1 (MAP3K7) binding protein 3)
- MAPK3 (mitogen-activated protein kinase 3)
- TICAM2 (TIR domain containing adaptor molecule 2)
- GSK3B (glycogen synthase kinase 3 beta)
- MYD88 (MYD88 innate immune signal transduction adaptor)
- MAPK1 (mitogen-activated protein kinase 1)
- AICDA (activation induced cytidine deaminase)
- STAT5A (signal transducer and activator of transcription 5A)
- HNRNPK (heterogeneous nuclear ribonucleoprotein K)
- SPI1 (Spi-1 proto-oncogene)
- MAP2K2 (mitogen-activated protein kinase kinase 2)
- MAPK14 (mitogen-activated protein kinase 14)
- CASP1 (caspase 1)
- TNFAIP3 (TNF alpha induced protein 3)
- TBK1 (TANK binding kinase 1)
- MTOR (mechanistic target of rapamycin kinase)
- PRKCE (protein kinase C epsilon)
- MAP2K1 (mitogen-activated protein kinase kinase 1)
- RELA (RELA proto-oncogene, NF-kB subunit)
- IKBKB (inhibitor of nuclear factor kappa B kinase subunit beta)
- MAP3K8 (mitogen-activated protein kinase kinase kinase 8)
- GSK3A (glycogen synthase kinase 3 alpha)
- NRIP1 (nuclear receptor interacting protein 1)
- MAP3K2 (mitogen-activated protein kinase kinase kinase 2)
- LAT2 (linker for activation of T cells family member 2)
- ATG5 (autophagy related 5)
- BCL10 (BCL10 immune signaling adaptor)
- LEPR (leptin receptor)
- YES1 (YES proto-oncogene 1, Src family tyrosine kinase)
- AKT1 (AKT serine/threonine kinase 1)
- SOCS3 (suppressor of cytokine signaling 3)
- CTNND1 (catenin delta 1)
- AIMP1 (aminoacyl tRNA synthetase complex interacting multifunctional protein 1)
- ACACA (acetyl-CoA carboxylase alpha)
- H3C1 (H3 clustered histone 1)
- TAB2 (TGF-beta activated kinase 1 (MAP3K7) binding protein 2)
- IRF3 (interferon regulatory factor 3)
- STAT1 (signal transducer and activator of transcription 1)
- CCR5 (C-C motif chemokine receptor 5)
- LPCAT2 (lysophosphatidylcholine acyltransferase 2)
- WASL (WASP like actin nucleation promoting factor)
- RPS6KB1 (ribosomal protein S6 kinase B1)
- MEF2C (myocyte enhancer factor 2C)
- ACE (angiotensin I converting enzyme)
- STAT3 (signal transducer and activator of transcription 3)
- TAB1 (TGF-beta activated kinase 1 (MAP3K7) binding protein 1)
- RTN4 (reticulon 4)
- RPS6KA5 (ribosomal protein S6 kinase A5)
- MAP3K3 (mitogen-activated protein kinase kinase kinase 3)
- IKBKE (inhibitor of nuclear factor kappa B kinase subunit epsilon)
- PAK1 (p21 (RAC1) activated kinase 1)
- IRF8 (interferon regulatory factor 8)
- PDLIM2 (PDZ and LIM domain 2)
- PPARGC1A (PPARG coactivator 1 alpha)
- CREB1 (cAMP responsive element binding protein 1)
- CEBPB (CCAAT enhancer binding protein beta)
- HNRNPA0 (heterogeneous nuclear ribonucleoprotein A0)
- CASP8 (caspase 8)
- PPP2CA (protein phosphatase 2 catalytic subunit alpha)
- DAZAP1 (DAZ associated protein 1)
- MAPK8 (mitogen-activated protein kinase 8)
- FYN (FYN proto-oncogene, Src family tyrosine kinase)
- IL1A (interleukin 1 alpha)
- TLR4 (toll like receptor 4)
- ZBTB17 (zinc finger and BTB domain containing 17)
- OPTN (optineurin)
- PRKAA1 (protein kinase AMP-activated catalytic subunit alpha 1)
- ICAM1 (intercellular adhesion molecule 1)
- CIITA (class II major histocompatibility complex transactivator)
- TIRAP (TIR domain containing adaptor protein)
- ATF2 (activating transcription factor 2)
